Organism: Homo sapiens
Source: ChEA3 tissue library, brain
Content: genes co-expressed with the factor in samples of this tissue

Co-expressed genes (300):
OR10A2, ACCSL, MPPED1, RP11-390F10.3, C1orf115, MEF2C, PDE2A, HLF, PHF24, KCNQ5, KCNC2, DLGAP1, SYN2, STX1A, CBLN2, C11orf87, AK5, CHN1, BRINP2, UNC13A, CAMK2A, RXFP1, SERPINI1, HPCAL4, IDS,
PPP2R2C, NEGR1, NGEF, OLFM1, NPTXR, STUM, DDN, NAPB, VSNL1, SYP, ZNF365, GDA, NCS1, CACNG3, TESPA1, EPHB6, IPCEF1, PI4KA, CRACDL, SULT4A1, PRKCB, VXN, CHRM1, VSTM2A, RBFOX1,
ICAM5, SYNPO, RASD2, LMO4, SCG5, GABRB2, SEPTIN5, YWHAH, ENC1, ABR, GABARAPL1, SVOP, DOCK3, PRKCE, SCN3B, EXTL1, ADCY1, DGKZ, PPP3R1, RGS4, FAM163B, YWHAG, GABRA1, NRN1, NLK,
GABRG2, CALM3, DLGAP3, PITPNM3, SMARCA2, MYRIP, NRXN1, JAKMIP1, FRMPD4, SLC6A1, JPH4, NECAB1, SLC60A1, GABBR2, ATP2B2, RTN3, PACSIN1, DLG2, SHISAL1, RUNDC3A, DIRAS1, SIRPA, ARHGEF9, OPCML, SLC6A17,
SNPH, HCN1, CACNB1, HIVEP2, NAP1L5, KCNMA1, NAP1L2, LSAMP, JPH3, RAB6B, HPCA, KCNAB2, CDK5R1, KCNF1, KIF5A, PTER, AGAP2, DMTN, SNAP25, CABP1, C1orf216, LRTM2, RASGEF1A, PRKAR1B, PTPRT,
FBXL16, ATP2B3, PNMA8B, TMOD2, KCNH3, PRKACB, FBXO41, SV2B, RAB11FIP4, RASGRF1, CAMKK1, PSD, DLG4, VIPR1, SHC3, PNMA2, REPS2, ELFN2, RPH3A, KCNA2, CAMK2N1, RAPGEF4, PAK1, TSPOAP1, GLS,
GRM5, RGS7, PLPPR4, CACNA1I, SOWAHA, PRNP, SYT7, ASTN1, CCK, RAP1GAP, THRB, NSF, KCNJ9, KCNS2, GABBR1, CALM1, ERICH3, PPP3CB, ARHGEF4, PPP1R16B, GNAO1, KCNH1, NMNAT2, ARF3, CYRIA,
GPRASP1, SPRYD3, IQSEC2, NRGN, ATP9A, KCNB1, SLC17A7, PCDHGC5, CBLN4, KCNJ4, DNM1, CADM2, GRIN2A, SNAP91, SLC4A10, SCN2A, LYNX1, NR3C2, CLSTN1, NDFIP1, SERTM1, SCN2B, PNCK, NPM2, TCEAL6,
SLC1A1, PIK3R1, CRYM, PDZD4, SMIM43, AJAP1, SYT1, NKAIN2, FRRS1L, HSPA12A, RIMBP2, MYO5A, NEURL1, TNR, GAD2, CAMK1D, ARNT2, BCL2L2, RAP1GAP2, CREG2, GABRA5, KIAA1549L, SHISA7, ITPKA, UNC5A,
RAPGEFL1, RGS7BP, CNNM1, RORB, RIMS3, ABLIM2, CDK5R2, DOK6, COBL, ARHGAP20, DDHD2, GUCY1B1, SYN1, DNAJC6, CAMK2G, CA11, CPNE5, GABRA2, BRSK1, RCAN2, CHL1, MOAP1, ATP6V1C1, PEX5L, KIAA0513,
HTR5A, TPPP, LONRF2, C1QL3, LMO3, PDZD2, PTPN5, KCNH5, RAB6A, KCNIP3, CCDC85A, BRINP1, TMEM130, NPTN, PNMA8A, MGLL, GRIA3, KIF5C, SYT5, SEPTIN3, NPAS2, GRIN1, GRIN2B, SYT13, PNMA5,
PITPNM2, DCLK1, ADGRB2, OPTN, PRKCG, SPARCL1, THRA, CEP170B, SORL1, MAP3K10, RTN1, GLT1D1, PNMA3, LDB2, TAFA1, IQSEC1, SLC6A7, STXBP1, GAS7, SLC24A2, NCDN, TACC1, CX3CL1, DIRAS2, KBTBD11

Transcription factor: LHX6 (LIM homeobox 6)
